Organism: Homo sapiens
Source: Enrichr library Rummagene kinases
Set type: gene sets mined from supplementary tables of open-access papers
Resource: https://rummagene.com/

Genes (22):
ADGRG7 BBS2 CALR CMTM8 DRC8 FOS GOPC HNRNPC HNRNPCL1 HNRNPCL2 HNRNPCL4 MLF1 MT-CYB NAP1L5 NLRP2 NLRP7 PTGR1 RSRP1 S100A6 TCEAL5 TSPYL5 ZNF280D

Gene list: PMC8758783-42003 2021 Article 2973.nxml--Upregulated In PINK1 PINK1
Study: PMC8758783
